Organism: Homo sapiens
Source: CellMarker 2.0
Tissue: Blood
Condition: normal

Marker genes (3):
- CD19 (CD19 molecule): experiment (PMID 35027754)
- CD27 (CD27 molecule): experiment (PMID 35027754)
- CD38 (CD38 molecule): experiment (PMID 35027754)

Cell type: Plasmablast B cell, Blood
Papers: T cell characteristics associated with toxicity to immune checkpoint blockade in patients with melanoma. Nature medicine 2022 (PMID 35027754)
